BRCA2
Homo sapiens, Harmonizome dataset Pathway Commons Protein-Protein Interactions

breast cancer 2, early onset. Inherited mutations in BRCA1 and this gene, BRCA2, confer increased lifetime risk of developing breast or ovarian cancer. Both BRCA1 and BRCA2 are involved in maintenance of genome stability, specifically the homologous recombination pathway for double-strand DNA repair. The BRCA2 protein contains several copies of a 70 aa motif called the BRC motif, and these motifs mediate binding to the RAD51 recombinase which functions in DNA repair. BRCA2 is considered a tumor suppressor gene, as tumors with BRCA2 mutations generally exhibit loss of heterozygosity (LOH) of the wild-type allele. [provided by RefSeq, Dec 2008] (NCBI Entrez Gene Database, 675)

Link: http://www.ncbi.nlm.nih.gov/gene/675
Set type: interacting protein
Association: protein-protein associations from low-throughput or high-throughput protein-protein interaction data
Measurement: association by data aggregation

Genes (86):
BRCA1, FLNA, GRB2, RPA2, RBBP8, TEX15, KAT2B, ATR, MGMT, MAGED1, CDK2, TP53, KDM1A, RAD51, HMG20B, CHEK1, SYCP3, PSMD3, RAD51D, FYN, POLH, BABAM2, ATM, RPA1, PDS5B,
BARD1, PMS2, SMAD3, CHD3, HNRNPC, PMS1, SERPINH1, XRCC2, HDAC2, MND1, FANCD2, MBD3, RAD23A, RAD51C, SP1, MYC, ABL1, CCNA2, TACC1, PSMD6, SEM1, MTA2, UBC, BRCC3, CDC45,
SKP2, BUB1B, PALB2, RBBP4, FANCG, RBBP7, H2AX, MCPH1, RAD21, BCCIP, CHEK2, NEDD4, USP11, AURKB, SMAD2, XRCC3, XPO1, DMC1, RAD51B, SMC3, PLK1, CFAP52, MORF4L1, PCNA, LMNA,
EMSY, CCNE1, STAT5A, PSMC3IP, BACH1, KIF4A, CDK1, FANCE, TAF1, BRIP1, HDAC1
